# negative regulation of syncytium formation by plasma membrane fusion

Organism: Rattus norvegicus
Source: Gene Ontology annotations
Aspect: biological process
Evidence codes: ISO sequence orthology

Any process that decreases the frequency, rate or extent of the formation of a syncytium, a mass of cytoplasm containing several nuclei enclosed within a single plasma membrane, by the fusion of the plasma membranes of two or more individual cells.

Genes annotated directly (3):
- Ervfrd-1 (endogenous retrovirus group FRD member 1, envelope): involved in, ISO
- Nfe2 (nuclear factor, erythroid 2): acts upstream of or within, ISO
- Rapgef3 (Rap guanine nucleotide exchange factor 3): involved in, ISO

Further genes annotated to more specific terms (6):
- Cxcl10 (C-X-C motif chemokine ligand 10)
- Stat4 (signal transducer and activator of transcription 4)
- Stat1 (signal transducer and activator of transcription 1)
- Tmem182 (transmembrane protein 182)
- Il36g (interleukin 36, gamma)
- Cflar (CASP8 and FADD-like apoptosis regulator)

Identifier: GO:0034242
Parent terms: is a negative regulation of cellular component organization; is a regulation of syncytium formation by plasma membrane fusion
Regulates: negatively regulates syncytium formation by cell-cell fusion
Child terms with annotated genes: negative regulation of macrophage fusion (2); negative regulation of myoblast fusion (4)
